HP_KNEE_CONTRACTURE
Homo sapiens, MSigDB 2026.2.Hs, Human Phenotype Ontology

Knee contracture. Lack of full passive range of motion (restrictions in flexion, extension, or other movements) of the knee joint resulting from structural changes of non-bony tissues, such as muscles, tendons, ligaments, joint capsules and/or skin. [PMID:16214063, PMID:24975760, PMID:31282072]

Exact source: HP:0034671

Members (126):
ACTA1, ADAMTS15, ALG14, ALG2, ANKLE2, ATP6V1E1, BAG3, BICD2, BORCS8, C19orf12, CFL2, CHRNB1, CHRNG, CNTNAP1, COG8, COL12A1, COL25A1, COL6A1, COL6A2, COL6A3, COX11, CPT2, DDR2, DHRSX, DHX16,
DMD, DONSON, DPAGT1, DPM1, DST, EMD, EPG5, ERCC1, ERCC6, ERGIC1, ERLIN1, ERLIN2, ESCO2, FBN1, FBN2, FDFT1, FHL1, FILIP1, FKBP10, FLNA, GFPT1, GJB2, GJB6, GLI3, GMPPB,
GNB2, GNPAT, GNPTAB, GTPBP2, HACD1, HS2ST1, ITGA7, ITPR3, JAG2, KAT6B, KLC4, KY, LBR, LGI4, LIFR, LMBRD2, LMNA, LMX1B, MAP3K20, MAU2, MEGF10, MEGF8, MYH3, MYL1, MYL11,
MYL2, MYO9A, NALCN, NDC1, NEDD4L, NFATC2, NT5C2, PI4KA, PIEZO2, PIGA, PIGY, PIK3R2, PLOD2, PSAT1, PSTPIP1, PTDSS1, PTH1R, RNU4ATAC, RPL10, RTTN, SCARF2, SCN4A, SCYL2, SDHA, SDHAF1,
SDHB, SDHD, SELENON, SIK3, SLC18A3, SLC25A46, SLC39A8, SLC6A1, SLC6A11, SNAP25, SRD5A3, SVIL, SYT2, TAF4, TELO2, TGFB2, THOC2, TPM2, TPM3, TRIM2, TRPV4, UBA1, UFC1, UGGT1, UNC13A,
ZBTB20
